Phenotype: muscle cell of mesothoracic dorsal acute muscle 1
Species: Drosophila melanogaster
Database: FlyBase phenotype annotations (phenotypic class, or the anatomical structure affected)
Description: Any muscle cell (FBbt:00005074) that is part of some mesothoracic dorsal acute muscle 1 (FBbt:00058354).
Identifier: FBbt:00000523
Synonyms: muscle cell of mesothoracic dorsal internal oblique muscle 4; T2 DA1 cell; T2 dio4 cell
Parent terms: is a mesothoracic dorsal acute muscle cell; is a muscle cell of dorsal acute muscle 1; part of mesothoracic dorsal acute muscle 1
Child terms with annotated genes: muscle cell of metathoracic dorsal acute muscle 1 (5)

Genes whose perturbation gives this phenotype (5):
- htl (heartless): htl<80> PMID:9187139
- insc (inscuteable): insc<P49> PMID:9450926
- mir-1 (mir-1 stem loop): mir-1<Δ31kb> PMID:16357195
- N (Notch): N<icd.hs> PMID:12756185
- numb (numb): numb<1> PMID:9450926; numb<1> PMID:12756185; numb<3> PMID:9450926
